regulation of cell communication by electrical coupling involved in cardiac conduction
Mus musculus, Gene Ontology annotations

Any process that modulates the frequency, rate or extent of cell communication by electrical coupling involved in cardiac conduction.

Identifier: GO:1901844
Parent terms: is a regulation of cell communication by electrical coupling
Regulates: regulates cell communication by electrical coupling involved in cardiac conduction
Child terms with annotated genes: negative regulation of cell communication by electrical coupling involved in cardiac conduction (1)
Aspect: biological process
Evidence codes: IEA electronic annotation; IMP mutant phenotype; ISO sequence orthology

Genes annotated directly (3):
- Cav1 (caveolin 1, caveolae protein): involved in, IMP PMID:25017399
- Pde4d (phosphodiesterase 4D, cAMP specific): involved in, IMP PMID:16213210; ISO
- Irx3 (Iroquois related homeobox 3): acts upstream of, IMP (occurs in His-Purkinje system) PMID:21825130

Genes annotated directly: involved in, IEA; ISO (5):
Calm1, Hrc, Calm2, Calm3, Sri

Further genes annotated to more specific terms (1):
- Gjd3 (gap junction protein, delta 3)
